transposable element silencing by piRNA-mediated DNA methylation
Macaca mulatta, Gene Ontology annotations

A transposable element silencing mechanism mediated by Piwi-associated RNA (piRNA)-directed DNA methylation. This results in a heterochromatin assembly, a chromatin conformation that is refractory to transcription.

Identifier: GO:0141196
Synonyms: transposable element silencing by piRNA-directed DNA methylation
Parent terms: is a transposable element silencing by heterochromatin formation; is a gene silencing by piRNA-directed DNA methylation
Aspect: biological process
Evidence codes: IBA biological aspect of ancestor; IEA electronic annotation

Genes annotated directly (1):
- SPOCD1 (SPOC domain containing 1): involved in, IBA

Genes annotated directly: involved in, IEA (9):
PIWIL2 DNMT3A TDRD1 FKBP6 TDRD9 TDRD5 C19H19orf84 MAEL DNMT3L
